Organism: Homo sapiens
Source: Rat Genome Database Pathway Ontology annotations
Evidence codes: EXP inferred from experiment

Genes annotated directly (3):
- CACNA2D2 (calcium voltage-gated channel auxiliary subunit alpha2delta 2): EXP from SMPDB
- CACNA1C (calcium voltage-gated channel subunit alpha1 C): EXP from SMPDB
- CACNB1 (calcium voltage-gated channel auxiliary subunit beta 1): EXP from SMPDB

Pathway: felodipine pharmacokinetics pathway
The pathway of processing - absorption, distribution, metabolism or elimination - of felodipine. The drug is a calcium channel blocker used in the treatment of high blood pressure.  Genetic variations can result in changes in the availability of the drug.
Identifier: PW:0002469
Parent terms: is a felodipine drug pathway
